GO term: regulation of cell communication by electrical coupling involved in cardiac conduction
Species: Canis lupus familiaris
Database: Gene Ontology annotations
Description: Any process that modulates the frequency, rate or extent of cell communication by electrical coupling involved in cardiac conduction.
Identifier: GO:1901844
Parent terms: is a regulation of cell communication by electrical coupling
Regulates: regulates cell communication by electrical coupling involved in cardiac conduction
Child terms with annotated genes: positive regulation of cell communication by electrical coupling involved in cardiac conduction (1)
Aspect: biological process
Evidence codes: IEA electronic annotation

Genes annotated directly (3):
- CAV1 (caveolin 1): involved in, IEA
- HRC (histidine rich calcium binding protein): involved in, IEA
- SRI (sorcin): involved in, IEA

Further genes annotated to more specific terms (1):
TRDN
